Organism: Homo sapiens
Source: miEAA, miRWalk Pathways mature

microRNAs (92):
hsa-let-7a-5p, hsa-let-7b-5p, hsa-let-7c-5p, hsa-let-7e-5p, hsa-miR-1-3p, hsa-miR-100-5p, hsa-miR-101-3p, hsa-miR-103a-3p, hsa-miR-106b-3p, hsa-miR-10a-5p, hsa-miR-10b-5p, hsa-miR-1180-3p, hsa-miR-1226-3p, hsa-miR-1227-3p, hsa-miR-124-3p, hsa-miR-125b-5p, hsa-miR-1260b, hsa-miR-128-3p, hsa-miR-1295a, hsa-miR-1296-5p, hsa-miR-1303, hsa-miR-1307-3p, hsa-miR-132-3p, hsa-miR-133a-3p, hsa-miR-143-3p,
hsa-miR-145-5p, hsa-miR-148a-5p, hsa-miR-149-5p, hsa-miR-155-5p, hsa-miR-15a-5p, hsa-miR-16-5p, hsa-miR-181a-5p, hsa-miR-181b-5p, hsa-miR-183-5p, hsa-miR-186-5p, hsa-miR-18a-3p, hsa-miR-192-5p, hsa-miR-193b-3p, hsa-miR-196a-5p, hsa-miR-197-3p, hsa-miR-19b-3p, hsa-miR-21-5p, hsa-miR-210-3p, hsa-miR-22-3p, hsa-miR-221-3p, hsa-miR-222-3p, hsa-miR-23a-3p, hsa-miR-24-3p, hsa-miR-26a-5p, hsa-miR-26b-5p,
hsa-miR-27a-3p, hsa-miR-30a-5p, hsa-miR-30b-5p, hsa-miR-31-5p, hsa-miR-3176, hsa-miR-32-5p, hsa-miR-3200-3p, hsa-miR-320a-3p, hsa-miR-324-3p, hsa-miR-324-5p, hsa-miR-326, hsa-miR-330-5p, hsa-miR-331-3p, hsa-miR-335-5p, hsa-miR-342-3p, hsa-miR-34a-5p, hsa-miR-361-5p, hsa-miR-373-3p, hsa-miR-375-3p, hsa-miR-378a-3p, hsa-miR-378a-5p, hsa-miR-423-5p, hsa-miR-455-3p, hsa-miR-484, hsa-miR-505-3p,
hsa-miR-615-3p, hsa-miR-644a, hsa-miR-652-3p, hsa-miR-7-5p, hsa-miR-744-5p, hsa-miR-769-3p, hsa-miR-877-3p, hsa-miR-877-5p, hsa-miR-9-5p, hsa-miR-92a-3p, hsa-miR-92b-3p, hsa-miR-93-3p, hsa-miR-93-5p, hsa-miR-935, hsa-miR-98-5p, hsa-miR-99b-3p, hsa-miR-99b-5p

microRNA set: P00044 Nicotinic acetylcholine receptor signaling pathway
